nuclear type mitochondrial complex I deficiency 30
Caenorhabditis elegans, Alliance of Genome Resources disease annotations

A nuclear type mitochondrial complex I deficiency that has material basis in hemizygous mutation in the NDUFB11 gene on chromosome Xp11.3.

Identifier: DOID:0112098
Synonyms: MC1DN30
Parent terms: is a X-linked recessive disease; is a nuclear type mitochondrial complex I deficiency
Evidence codes: IEA electronic annotation

Associated genes (1):
- ndub-11 (NADH dehydrogenase): implicated via orthology, IEA based on NDUFB11 (Hsa)
